# CPVL-AS1

Organism: Homo sapiens
Source: Enrichr library lncHUB lncRNA Co-Expression
Set type: genes whose expression correlates most with the named gene across public RNA-seq samples
Resource: https://amp.pharm.mssm.edu/lnchub/

Genes (100):
ADGRE1 ADGRE2 ADGRE3 AGO4 ANKRD44 AOAH APAF1 ARRDC5 ATG16L2 ATM BIN2 C11orf21 C11orf65 C19orf38 C9orf72 CCDC200 CCR2 CD300E CD300LB CD33 CFP CLEC12A CLEC12B CR1 CTSS
CX3CR1 CYBB DMXL2 DOCK2 DOCK8 EBLN2 EVI2B FAM151B FCAR FCN1 FGD2 FGR FYB1 GAPT GPR141 HACD4 IL17RA IRAK3 ITGAL ITGAM ITGAX LILRA1 LILRA5 LILRA6 LILRB1
LILRB2 LILRB3 MARCHF1 MEFV MNDA MPEG1 MS4A14 MS4A4E MYO1F NAIP NBPF19 NCF2 NCKAP1L NFAM1 NLRC4 NLRP12 NLRP3 OR52K1 OR52K2 P2RY13 PIK3CG PLCB2 POU2F2 PTPRC PTPRE
RASGRP4 RGS18 RIPOR2 S100Z SAMHD1 SCIMP SIGLEC9 SIRPB1 SIRPB2 SIRPD SPDYE1 SPDYE16 SPDYE2 SPDYE2B SPDYE5 SPDYE6 SSH2 TAS2R46 TET2 TLR8 TMEM71 TMPPE TSPAN16 USP15 ZEB2
